GO term: gephyrin clustering involved in postsynaptic density assembly
Species: Bos taurus
Database: Gene Ontology annotations
Description: The clustering process in which gephyrin molecules are localized to distinct domains in the postsynaptic density as part of postsynaptic density assembly. Gephyrin is a component of the postsynaptic protein network of inhibitory synapses.
Identifier: GO:0097116
Parent terms: is a protein localization to synapse; part of postsynaptic density assembly
Aspect: biological process
Evidence codes: IBA biological aspect of ancestor; IEA electronic annotation

Genes annotated directly (3):
- NLGN2 (neuroligin 2): involved in, IEA
- NRXN1 (neurexin 1): involved in, IBA
- ZDHHC12 (zinc finger DHHC-type palmitoyltransferase 12): involved in, IEA
